GO term: intestinal cholesterol absorption
Species: Danio rerio
Database: Gene Ontology annotations
Description: Uptake of cholesterol into the blood by absorption from the small intestine.
Identifier: GO:0030299
Parent terms: is a intestinal lipid absorption; part of lipid digestion
Aspect: biological process
Evidence codes: IBA biological aspect of ancestor

Genes annotated directly (1):
- npc1 (Niemann-Pick disease, type C1): involved in, IBA
